Organism: Homo sapiens
Source: Enrichr library GeDiPNet 2023
Set type: genes associated with a disease
Resource: http://gedipnet.bicnirrh.res.in/

Genes (19):
ACADM, ADCY4, AKR1A1, ALDH2, BANP, CRYL1, ENO1, HBEGF, HSPA9, LGALS2, LTF, NOS2, NOS3, OAT, PARK7, SNAI3, SOD2, SORD, TLR4

Gene list: Necrotizing Enterocolitis
